Sfrs18
Mus musculus, miEAA, miRTarBase mature

microRNAs (3):
mmu-miR-181a-5p, mmu-miR-19b-3p, mmu-miR-340-5p
